autosomal dominant intellectual developmental disorder 35
Danio rerio, Alliance of Genome Resources disease annotations

An autosomal dominant intellectual developmental disorder that has material basis in an autosomal dominant mutation of the PPP2R5D gene on chromosome 6p21.1.

Identifier: DOID:0070065
Synonyms: autosomal dominant mental retardation 35; autosomal dominant non-syndromic intellectual disability 35; HJS1; Houge-Janssens syndrome 1; INTELLECTUAL DISABILITY-MACROCEPHALY-HYPOTONIA-BEHAVIORAL ABNORMALITIES SYNDROME; MRD35
Parent terms: is a autosomal dominant intellectual developmental disorder; is a Houge-Janssens Syndrome
Evidence codes: IEA electronic annotation

Associated genes (1):
- ppp2r5d (protein phosphatase 2, regulatory subunit B', delta): implicated via orthology, IEA based on PPP2R5D (Hsa)
